Organism: Homo sapiens
Source: Enrichr library Rare Diseases AutoRIF ARCHS4 Predictions
Set type: genes associated with a disease
Resource: https://amp.pharm.mssm.edu/geneshot/

Genes (200):
ABLIM1, AC013461.1, ACO2, ACTA1, ACTN2, ADCY5, ADPRHL1, ADSS1, AGL, ALPK2, ALPK3, AMPD1, ANKRD2, ANKRD23, APOBEC2, ASB10, ASB11, ASB2, ATP2A1, ATP2A2, C10orf71, CA3, CACNA1S, CAND2, CAP2,
CASQ1, CASQ2, CAVIN4, CDC42BPB, CH17-472G23.4, CKM, CKMT2, CLIC5, CMYA5, COBL, COQ8A, CORO6, COX6A2, CSRP3, CTNNA3, DCAF6, DES, DHRS7C, DUSP3, EEF1A2, ENO3, ESRRA, FABP3, FBXO40, FHL1,
FHOD3, FITM1, FXYD1, FYCO1, GOT1, GPD1L, HHATL, HJV, HRC, HSPB2-C11orf52, HSPB3, HSPB6, HSPB7, HSPB8, ITGA7, JPH2, KCNJ12, KIF13A, KIF1C, KLHL31, KLHL38, KLHL41, LAMA2, LDB3, LDHD,
LMOD2, LRRC14B, LRRC2, LRRC39, MAOB, MAP4, MB, MFN2, MLIP, MYADML2, MYBPC1, MYBPC2, MYBPC3, MYF6, MYH7, MYL1, MYL3, MYO18A, MYO18B, MYOM1, MYOM2, MYOM3, MYOT, MYOZ1, MYOZ2,
MYPN, MYZAP, NDRG2, NEBL, NFE2L1, NMRK2, NPY6RP, NRAP, NT5C1A, OBSCN, OGDH, OPTN, PACSIN3, PALM2AKAP2, PDE4DIP, PDLIM3, PDLIM5, PEBP4, PERM1, PFKM, PGAM2, PGM1, PLN, PLPP7, POPDC2,
PPP1R12B, PPP1R3A, PPP1R3C, PRKACA, PROB1, PTP4A3, PYGM, RBM24, RHOQ, RP11-766F14.2, RPL3L, RPL7P3, RYR1, RYR2, S100A1, SAMD4A, SCN1B, SCN4A, SCN5A, SEMA6C, SGCA, SGCG, SH3BGR, SH3RF2, SHISA4,
SLC20A2, SLC25A4, SLC41A1, SLN, SMCO1, SMPX, SMTNL1, SMTNL2, SMYD1, SNTA1, SORBS1, SPEG, SPHKAP, SRL, STAC3, STYXL2, SVIL, SYNM, SYNPO, SYNPO2L, SYPL2, TACC2, TCAP, TCEA3, TECRL,
TEF, TMEM38A, TMOD4, TNNC1, TNNC2, TNNI1, TNNI2, TNNT1, TNNT2, TNNT3, TOM1L2, TPM2, TRDN, TRIM54, TRIM63, TSPAN9, TTN, TXLNB, UBR3, UNC45B, USP13, WI2-1896O14.1, XIRP1, XIRP2, ZBTB47

Gene list: Familial ventricular tachycardia
